GO term: retinoic acid receptor signaling pathway
Species: Gallus gallus
Database: Gene Ontology annotations
Description: A nuclear receptor-mediated signaling pathway initiated by a retinoic acid binding to an intracellular receptor of the nuclear receptor protein family, and ending with regulation of a downstream cellular process, e.g. transcription.
Identifier: GO:0048384
Synonyms: nuclear receptor-mediated retinoic acid signaling pathway; RAR signaling pathway; retinoic acid receptor signalling pathway
Parent terms: is a hormone-mediated signaling pathway; is a nuclear receptor-mediated signaling pathway
Aspect: biological process
Evidence codes: IBA biological aspect of ancestor; IEA electronic annotation; ISS sequence or structural similarity

Genes annotated directly (7):
- RXRA (retinoid X receptor alpha): involved in, IBA; IEA
- ACTN4 (actinin, alpha 4): involved in, IEA; ISS
- THRB (thyroid hormone receptor beta): involved in, IBA
- RXRG (retinoid X receptor gamma): involved in, IBA
- RARA (retinoic acid receptor alpha): involved in, IEA; IBA
- THRA (thyroid hormone receptor alpha): involved in, IBA
- RARB (retinoic acid receptor beta): involved in, IEA; IBA

Genes annotated directly: involved in, IEA (6):
A0A8V0ZYL9, NCOA3, NR1D2, PTF1A, SNW1, VDR
